positive regulation of epithelial cell proliferation involved in lung morphogenesis
Sus scrofa, Gene Ontology annotations

Any process that increases the rate or frequency of epithelial cell proliferation that results in the lung attaining its shape.

Identifier: GO:0060501
Parent terms: is a positive regulation of epithelial cell proliferation; is a regulation of epithelial cell proliferation involved in lung morphogenesis
Regulates: positively regulates epithelial cell proliferation involved in lung morphogenesis
Aspect: biological process
Evidence codes: IEA electronic annotation

Genes annotated directly (1):
- CDC42 (cell division cycle 42): involved in, IEA
